# il4i1

Organism: Homo sapiens
Source: Harmonizome dataset GeneRIF Biological Term Annotations
Set type: biological term
Association: gene-biological term associations from literature-supported statements describing functions of genes
Measurement: association by literature curation

interleukin 4 induced 1. This gene encodes a protein with limited similarity to L-amino acid oxidase which contains the conserved amino acids thought to be involved in catalysis and binding of flavin adenine dinucleotide (FAD) cofactor. The expression of this gene can be induced by interleukin 4 in B cells, however, expression of transcripts containing the first two exons of the upstream gene is found in other cell types. Multiple transcript variants encoding different isoforms have been found for this gene. [provided by RefSeq, Apr 2012] (NCBI Entrez Gene Database, 259307)

Genes (2):
IL4I1, RORC
